Organism: Caenorhabditis elegans
Source: Alliance of Genome Resources disease annotations
Evidence codes: IEA electronic annotation

Associated genes (1):
- bbs-2 (BBSome complex member bbs-2): implicated via orthology, IEA based on BBS2 (Hsa)

Disease: retinitis pigmentosa 74
A retinitis pigmentosa that has material basis in mutation in the BBS2 gene on chromosome 16q13.
Identifier: DOID:0110401
Synonyms: RP74
Parent terms: is a autosomal recessive disease; is a retinitis pigmentosa
